# FOXG1 (forkhead box G1)

Organism: Homo sapiens
Source: ChEA3, ARCHS4 co-expression library
Content: the 300 genes whose expression follows the factor's most closely across public RNA-seq samples

Co-expressed genes (300):
SOX11, POU3F3, NFIA, NFIB, LHX2, GLI3, MAP1B, TCF4, SOX1, MPPED1, MPPED2, FZD3, TUBA1A, MARCKS, TMSB15A, MAP2, ZBTB18, BCL11A, DPYSL2, FEZF2, FUT9, PRDM16, TTC3, SOX5, MAGED4B,
FXYD6, KIAA0408, STMN1, ADD2, DPYSL5, CDH4, EPHA4, MYT1L, MN1, ST8SIA2, CCDC88A, SATB2, NREP, SOX4, CRMP1, PTPRD, DAB1, CDK5R1, TRIM2, NHSL1, PGAP1, CAMKV, EFR3B, CORO2B, MARCHF6,
MLLT11, CDH2, TENM4, PAK5, MAGED4, SEPTIN3, PTBP2, MTCL3, AKT3, RUNX1T1, TIAM2, TUBB2B, ATAT1, CBX5, CKB, MARK1, RPS15AP38, EPHA5, GSTA4, NUDT3, STOX2, DPYSL4, DCX, NR2E1, CNTNAP2,
PPFIA2, FAM110B, MYEF2, IL17RD, PHIP, FNBP1L, NCAM1, CLIP3, NEUROD6, CSRNP3, AUTS2, ZNF292, LIX1, EFNB2, KCNQ3, FEZ1, NTRK3, DLX2, LUC7L3, PTPRZ1, SLC44A5, SLC35F1, ABI2, CTNND2, CSRP2,
GRIA1, EMX1, CEP170, ZNF286B, DLK1, EFS, CDON, ZNF532, ELAVL4, TRIM36, SYT11, SP8, ATL1, KIDINS220, ARHGAP21, SYNE2, ZIC4, XPR1, POU3F2, KIF21A, ARRDC3, ZFHX4, TP53BP1, CTNNA2, NBEA,
RUFY3, B3GAT1, BICD1, APC, FAM171B, PNMA8A, PHF21B, ANK2, JAKMIP2, PFN2, GPM6A, KIF3C, CCND2, KIAA1549, MAB21L3, ZNF300, MAGED1, RTN1, CLASP2, ZNF286A, PPP2R2B, MPDZ, TIA1, KALRN, ADGRB3,
TAFA5, MAP6, DOK5, HECW1, ATCAY, ROBO2, WNK3, LRCH2, GDAP1, LRRC7, SHC3, RNF182, PIANP, CELF5, PHACTR3, NOVA1, CHD7, ARX, SRGAP2B, LRRC49, NUDT10, DCLK2, RBFOX2, GAREM2, ZNF91,
VAX1, SANBR, CRB1, WASF1, EMX2, PLXNA4, FZD8, SOX2, REEP2, RUFY2, H2BW2, TUBB3, IFT81, ISLR2, NLGN1, ARNT2, SOX3, SKA2, SEZ6, NEXMIF, ACVR2A, KIF1B, KAT6B, INTU, MACROH2A2,
DLX5, CNTFR, ST6GAL2, CTXN1, NRXN3, DLGAP1, CREB5, ANKRD36, DLG2, PNMA2, FEZF1, WSB1, HMGCS1, MEX3A, ZIC1, NRXN1, DISP3, ZC2HC1A, GPRASP3, SRGAP3, SKIDA1, B4GALNT4, ZNF704, NAV1, PCDH19,
PJA1, CPT1C, NCAN, SOX6, KBTBD6, DRAXIN, SSBP2, SOX12, ZSCAN18, NEDD4L, ZNF250, DLX1, AGPAT4, PNMA1, RCN2, JPT1, FAM13C, KLHL23, NELL2, MAGI2, PURG, CNKSR2, ENAH, CRB2, CENPV,
ASTN1, BAZ2B, MEIS2, SOX9, NOVA2, ANKRD26, ABAT, KCNT2, ST8SIA1, GDF11, ASXL3, MAPK10, PRR36, SNCAIP, HSD11B1L, BOC, GRIK3, EPHA7, HDAC2, ATP1B2, SALL1, GPR137C, TMEM178B, TOX3, LEMD1,
SLCO5A1, SALL2, WIPF3, FAM181B, SCUBE1, TPM3, SLC4A8, HUNK, DNAJC18, TCEAL2, TAGLN3, RNFT2, SEZ6L, BCL11B, PAK3, FSD1L, TRIM9, RPL17P25, ANXA11, SPIRE1, AKAP9, WDR1, ZDHHC15, RNF112, HDAC9
